Organism: Macaca mulatta
Source: Gene Ontology annotations
Aspect: biological process
Evidence codes: IEA electronic annotation

Genes annotated directly (2):
- ABCD1 (ATP binding cassette subfamily D member 1): involved in, IEA
- LRRK2 (leucine rich repeat kinase 2): involved in, IEA

Further genes annotated to more specific terms (6):
- ALB (albumin)
- BOK (BCL2 family apoptosis regulator BOK)
- IFI6 (interferon alpha inducible protein 6)
- MLLT11 (MLLT11 transcription factor 7 cofactor)
- MYOC (myocilin)
- SRC (SRC proto-oncogene, non-receptor tyrosine kinase)

GO term: regulation of mitochondrial depolarization
Any process that modulates the frequency, rate or extent of the change in the membrane potential of the mitochondria from negative to positive.
Identifier: GO:0051900
Parent terms: is a regulation of membrane depolarization; is a regulation of mitochondrial membrane potential
Regulates: regulates mitochondrial depolarization
Child terms with annotated genes: positive regulation of mitochondrial depolarization (2); negative regulation of mitochondrial depolarization (4)
